# Henoch-Schonlein purpura

Organism: Homo sapiens
Source: Enrichr library Rare Diseases AutoRIF Gene Lists
Set type: genes associated with a disease
Resource: https://amp.pharm.mssm.edu/geneshot/

Genes (140):
- PIGA (phosphatidylinositol glycan anchor biosynthesis class A)
- IL17A (interleukin 17A)
- STAR (steroidogenic acute regulatory protein)
- BCR (BCR activator of RhoGEF and GTPase)
- IL6 (interleukin 6)
- FAS (Fas cell surface death receptor)
- CD68 (CD68 molecule)
- IL10 (interleukin 10)
- MAL (mal, T cell differentiation protein (MAL blood group))
- KL (klotho)
- CD14 (CD14 molecule)
- COIL (coilin)
- IL2 (interleukin 2)
- PTX3 (pentraxin 3)
- C7 (complement C7)
- TGFB1 (transforming growth factor beta 1)
- POLE (DNA polymerase epsilon, catalytic subunit)
- MPO (myeloperoxidase)
- SSB (small RNA binding exonuclease protection factor La)
- PCNA (proliferating cell nuclear antigen)
- ASL (argininosuccinate lyase)
- CAPS (calcyphosine)
- C4A (complement C4A (Chido/Rodgers blood group))
- NOS2 (nitric oxide synthase 2)
- LAT (linker for activation of T cells)
- LUM (lumican)
- APC (APC regulator of Wnt signaling pathway)
- CD163 (CD163 molecule)
- CCL5 (C-C motif chemokine ligand 5)
- PIGN (phosphatidylinositol glycan anchor biosynthesis class N)
- AGT (angiotensinogen)
- MMP9 (matrix metallopeptidase 9)
- HP (haptoglobin)
- FOXP3 (forkhead box P3)
- PTS (6-pyruvoyltetrahydropterin synthase)
- ASIC3 (acid sensing ion channel subunit 3)
- MARS1 (methionyl-tRNA synthetase 1)
- C5 (complement C5)
- GPI (glucose-6-phosphate isomerase)
- GAL (galanin and GMAP prepropeptide)
- GATA3 (GATA binding protein 3)
- VWF (von Willebrand factor)
- MTHFR (methylenetetrahydrofolate reductase)
- POMC (proopiomelanocortin)
- CRP (C-reactive protein)
- TLR4 (toll like receptor 4)
- ITCH (itchy E3 ubiquitin protein ligase)
- MSN (moesin)
- NOS3 (nitric oxide synthase 3)
- AIDA (axin interactor, dorsalization associated)
- ANG (angiogenin)
- HLA-DQA1 (major histocompatibility complex, class II, DQ alpha 1)
- CXCL8 (C-X-C motif chemokine ligand 8)
- MARCO (macrophage receptor with collagenous structure)
- TPO (thyroid peroxidase)
- BAD (BCL2 associated agonist of cell death)
- CAST (calpastatin)
- RAN (RAN, member RAS oncogene family)
- INHA (inhibin subunit alpha)
- TLR2 (toll like receptor 2)
- HLA-A (major histocompatibility complex, class I, A)
- PROCR (protein C receptor)
- C6 (complement C6)
- IL1RN (interleukin 1 receptor antagonist)
- ARC (activity regulated cytoskeleton associated protein)
- MIF (macrophage migration inhibitory factor)
- TLE5 (TLE family member 5, transcriptional modulator)
- ACE (angiotensin I converting enzyme)
- CAPS2 (calcyphosine 2)
- CFP (complement factor properdin)
- CYP19A1 (cytochrome P450 family 19 subfamily A member 1)
- EPCAM (epithelial cell adhesion molecule)
- CD34 (CD34 molecule)
- CXCR5 (C-X-C motif chemokine receptor 5)
- CD4 (CD4 molecule)
- C4B (complement C4B (Chido/Rodgers blood group))
- DAO (D-amino acid oxidase)
- WT1 (WT1 transcription factor)
- GRP (gastrin releasing peptide)
- EGFR (epidermal growth factor receptor)
- CD19 (CD19 molecule)
- PTPN22 (protein tyrosine phosphatase non-receptor type 22)
- APP (amyloid beta precursor protein)
- HMGB1 (high mobility group box 1)
- FDPS (farnesyl diphosphate synthase)
- TTPA (alpha tocopherol transfer protein)
- ALB (albumin)
- KY (kyphoscoliosis peptidase)
- TBX21 (T-box transcription factor 21)
- MAG (myelin associated glycoprotein)
- CSK (C-terminal Src kinase)
- CX3CL1 (C-X3-C motif chemokine ligand 1)
- C9 (complement C9)
- SRI (sorcin)
- CD38 (CD38 molecule)
- IGFBP3 (insulin like growth factor binding protein 3)
- IL33 (interleukin 33)
- REN (renin)
- CXCL10 (C-X-C motif chemokine ligand 10)
- TG (thyroglobulin)
- AFP (alpha fetoprotein)
- ADM (adrenomedullin)
- ASIC1 (acid sensing ion channel subunit 1)
- C1GALT1 (core 1 synthase, glycoprotein-N-acetylgalactosamine 3-beta-galactosyltransferase 1)
- CCL2 (C-C motif chemokine ligand 2)
- F2 (coagulation factor II, thrombin)
- TLR3 (toll like receptor 3)
- IL18 (interleukin 18)
- ICAM1 (intercellular adhesion molecule 1)
- CD40 (CD40 molecule)
- CD86 (CD86 molecule)
- HGF (hepatocyte growth factor)
- CIC (capicua transcriptional repressor)
- AHSP (alpha hemoglobin stabilizing protein)
- MEFV (MEFV innate immunity regulator, pyrin)
- CD28 (CD28 molecule)
- KIT (KIT proto-oncogene, receptor tyrosine kinase)
- OSCAR (osteoclast associated Ig-like receptor)
- VEGFA (vascular endothelial growth factor A)
- C2 (complement C2)
- TAT (tyrosine aminotransferase)
- HAVCR1 (hepatitis A virus cellular receptor 1)
- CTLA4 (cytotoxic T-lymphocyte associated protein 4)
- C3 (complement C3)
- PIP (prolactin induced protein)
- TNF (tumor necrosis factor)
- ICOS (inducible T cell costimulator)
- HLA-DRB1 (major histocompatibility complex, class II, DR beta 1)
- IL17C (interleukin 17C)
- CGN (cingulin)
- NMS (neuromedin S)
- PAX2 (paired box 2)
- CHM (CHM Rab escort protein)
- VIP (vasoactive intestinal peptide)
- HLA-B (major histocompatibility complex, class I, B)
- RHO (rhodopsin)
- ASIC2 (acid sensing ion channel subunit 2)
- ACR (acrosin)
- SERPING1 (serpin family G member 1)
- CDKN1B (cyclin dependent kinase inhibitor 1B)
